Transcription factor: ZNF484 (zinc finger protein 484)
Species: Homo sapiens
Database: ChEA3 tissue library, endocrine glands
Content: genes co-expressed with the factor in samples of this tissue

Co-expressed genes (300):
DDX18P1, KLHL11, ZNF138, BARD1, REV3L, SAR1A, VMA21, GAPVD1, RNGTT, NUFIP2, ZNF644, PPP1R12A, RP11-114M5.1, ZNF627, FANCB, RBM15, LIN54, RALGAPA1P1, MKLN1, TAS2R18P, RP4-814D15.1, MFAP3, EIF4EP1, LIN7C, ARHGAP5,
RP11-950K24.2, HMGB1P14, MOB1A, SEPTIN7P6, ZNF292, ZNF441, FRYL, RP11-393I2.2, NUP58, RP11-192M23.1, ZNF146, LTN1, RP11-767N6.2, PTAR1, AP004289.1, SHOX2, CTDSPL2, DZIP1L, ZNF800, CCNH, AKAP9, ZBTB11, PLEKHF2, USP37, POLA1,
SMCHD1, LCORL, RASAL2, ZNF782, RP11-225N10.3, BLZF1, SMG1, TMPPE, ZNF35, SEC61A2, TAS2R50, RBM27, SOCS4, CHD1, RYKP1, DDX6, INSYN2A, CHD8, XRCC3, ATP6V1A, RBL1, IFRD1, PWWP2A, TET2, RLIM,
ZBTB34, CTD-2522E6.4, RRAGD, RLF, MCU, ATAD2, PTBP3, ALKBH1, HNRNPCP7, NUP153, RRN3, ANKRD17, ZNF473, MTND4P32, AGFG1, ADAM20, ZNF700, GNG12, CCNT1, AP004290.1, PHB1P12, DUTP2, BAZ1B, TUT7, DBF4P1,
YES1, USP24, NPAT, M6PR, DNTTIP2, AC092641.2, CELF1, H1-4, RP11-345I18.4, RP3-522J7.5, TYRO3P, RP11-1012A1.7, TAS2R30, C4orf46, FERP1, ATF6, ASCC3, UBE2W, NFYA, TAS2R20, SRFBP1, FAM111B, BRAF, CLTC, SNRNP40,
ZNF460, XPO4, RP11-157K17.5, ARL5B, CTBP2P8, RP11-75A9.3, TMPRSS15, RPL23AP30, RP11-274B21.1, MTPN, ERBIN, RP11-1070B7.3, ZNF443, FERMT2, CRYZP1, ZNF625-ZNF20, SCYL2, RPL31P58, SLK, ZKSCAN8, RBM24, KPNA4, AMD1, RP11-173G21.1, HECTD2,
ATP11B, NOTCH2, SAMD11P1, SRPK2, SCAF8, RIF1, RBBP4, TAF9, ZNF654, ZNF805, GNRH1, TMEM38B, ZNF281, RPRD1B, NOTCH2NLA, POU2F1, RP11-272L13.4, CNTRL, TNPO1, AC004980.7, ASH1L, BAG4, RP11-160A9.3, RP11-718B12.5, SFT2D2,
NEMP1, ZBTB6, SET, CEP152, REST, FHIP1A, HASPIN, AC004951.5, ZNF398, ATP6V1B2, DDX20, CTD-2269E23.2, RP1-224A6.8, FHIP2A, MMP16, UHRF2, SPAG9, RAB8B, HEATR1, CTD-2540L5.9, DTL, UBQLN1, ZNF44, RPSAP13, TAS2R3,
SLC39A14, CKS1BP3, MTND5P26, TFPI, KIF24, RAD17P2, RP11-673D15.9, UBXN7, DPY19L2P3, ZBTB10, ZNF887P, CDC42, CENPQ, UHMK1, ZNF695, PVR, DYRK3, ZFYVE1, PSMA2P1, CEP350, MAGEA12, TFRC, GCNT7, SGPP1, ZNF367,
SMG1P3, COX6A1P2, PDE12, RP11-201O14.1, GPNMB, CRLF3, RP11-665C16.1, ADAM17, TEX10, LAMP2, MAGEC2, MBNL1, HACD2, PEX13, ZNF680P1, RP1-168P16.3, CTD-2017C7.3, MCM7, CPD, TPST1, ZNF14, RIMBP3C, VPS13B, ZMYND19P1, RP11-406H23.5,
RCOR1, OR2L1P, SENP1, SLC68A2P, H2BC17, LARP1B, QSOX2, XRCC2, RP11-420A21.1, NCR3LG1, B3GNT2, TICRR, PLCG2, ARRDC3, PAICSP1, BRWD3, AC018463.4, LPP, BRAP, H2BC9, UBE4A, ZNF451, LYST, GAS2L3, AC004980.10,
OCLM, KCTD4, LINS1, ZNF394, RP11-575G13.2, MIS18BP1, ZNF420, CDC25C, RPL21P121, CTB-152G17.5, ZBED6, TATDN1P1, TOPORS, HBP1, RP11-156P1.2, PNP, TRPM7, KYAT1, VAPA, CSAG1, KBTBD11-OT1, FOXN2, IMPA1, FBXO33, RP11-10L12.2
